Organism: Mus musculus
Source: miEAA, miRTarBase mature

microRNAs (2):
mmu-miR-15a-5p, mmu-miR-24-3p

microRNA set: Cnst
